# ablepharon macrostomia syndrome

Organism: Drosophila melanogaster
Source: Alliance of Genome Resources disease annotations
Evidence codes: IEA electronic annotation

A syndrome characterized by ablepharon, macrostomia, abnormal external ears, syndactyly of the hands and feet, dry and coarse skin or redundant folds of skin, absent or sparse hair, genital malformations and developmental delay and that has material basis in heterozygous mutation in the TWIST2 gene on chromosome 2q37.

Associated genes (2):
- twi (twist): implicated via orthology, IEA based on TWIST2 (Hsa), twist2 (Dre)
- CG16790 (uncharacterized protein): implicated via orthology, IEA based on usb1 (Dre)

Identifier: DOID:0060550
Synonyms: AMS
Parent terms: is a autosomal dominant disease; is a syndrome; is a Multiple Abnormalities; is a Macrostomia; is a Eye Abnormalities
